Organism: Sus scrofa
Source: Gene Ontology annotations
Aspect: biological process
Evidence codes: IBA biological aspect of ancestor; IEA electronic annotation

Genes annotated directly (4):
- A0A8W4FNY7: involved in, IBA
- FANCL (FA complementation group L): involved in, IBA; IEA
- TOPORS (TOP1 binding arginine/serine rich protein, E3 ubiquitin ligase): involved in, IBA; IEA
- UBE3D (ubiquitin protein ligase E3D): involved in, IBA; IEA

Genes annotated directly: involved in, IEA (29):
CUL3, DTL, KBTBD8, KLHL12, KLHL22, LOC102165807, MARCHF7, MGRN1, MSL2, NEURL1, OBI1, RAD18, RBX1, RNF10, RNF152, RNF220, STUB1, TRIM21, TRIM25, TRIM41, TRIM56, UBE2D3, UBE2E1, UBE2E2, UBE2E3,
UBE2O, UBE2R2, UBE2T, UBE2W

GO term: protein monoubiquitination
Addition of a single ubiquitin group to a protein.
Identifier: GO:0006513
Synonyms: protein monoubiquitinylation; protein monoubiquitylation
Parent terms: is a protein ubiquitination
